mitochondrial trifunctional protein deficiency 2
Mus musculus, Alliance of Genome Resources disease annotations

A mitochondrial trifunctional protein deficiency that has material basis in homozygous or compound heterozygous mutation in the HADHB gene the beta subunit of the mitochondrial trifunctional protein, on chromosome 2p23.3.

Identifier: DOID:0060999
Synonyms: MTPD2; trifunctional protein deficiency, type 2
Parent terms: is a mitochondrial trifunctional protein deficiency
Evidence codes: IEA electronic annotation

Associated genes (1):
- Hadhb (hydroxyacyl-CoA dehydrogenase trifunctional multienzyme complex subunit beta): implicated via orthology, IEA based on HADHB (Hsa)
